# Perisylvian syndrome

Organism: Homo sapiens
Source: DisGeNET, all sources
Class: Congenital Abnormality

Score 0.3 or more (4):
SRPX2, CCND2, PI4KA, ADGRG1

Score below 0.1, mostly text-mined (10):
AKT1, PIK3R2, BCL2, MCF2, PIK3CA, PIK3CB, PIK3CD, PIK3CG, BICD2, FOXP2

UMLS: C1845668
